Organism: Homo sapiens
Source: Enrichr library BioPlex 2017
Set type: proteins that physically interact with the named protein or belong to its complex
Resource: http://bioplex.hms.harvard.edu/

Genes (13):
- ZSCAN31 (zinc finger and SCAN domain containing 31)
- FGF8 (fibroblast growth factor 8)
- RPL18 (ribosomal protein L18)
- RPL18A (ribosomal protein L18a)
- RRP8 (ribosomal RNA processing 8)
- RSBN1 (round spermatid basic protein 1)
- FGF3 (fibroblast growth factor 3)
- RPS14 (ribosomal protein S14)
- PLEKHO1 (pleckstrin homology domain containing O1)
- MACROH2A2 (macroH2A.2 histone)
- MECP2 (methyl-CpG binding protein 2)
- ZNF512 (zinc finger protein 512)
- RBM4 (RNA binding motif protein 4)

Gene set: PDCD11
